Disease: Spinocerebellar ataxia type 6
Species: Homo sapiens
Database: Orphanet rare diseases and associated genes
Description: An autosomal dominant cerebellar ataxia type III that is characterized by late-onset and slowly progressive gait ataxia and other cerebellar signs such as impaired muscle coordination and nystagmus.
Identifier: ORPHA:98758
Parent terms: is a Neurological channelopathy of the central nervous system due to a genetic calcium channel defect; is a Autosomal dominant cerebellar ataxia type III

Associated genes (1):
- CACNA1A (calcium voltage-gated channel subunit alpha1 A): disease-causing germline mutation(s), PMID:20301317
